Organism: Homo sapiens
Source: DSigDB
Evidence: ChEMBL activity

Targets (1):
- CYP2D6 (cytochrome P450 family 2 subfamily D member 6 (gene/pseudogene)): AC50 12589.2 nM; Potency 12589.3 nM

Compound: Dexefaroxan
